# PMC3249400__F1

Organism: Homo sapiens
Source: Harmonizome dataset PFOCR Pathway Figure Associations 2023
Set type: pathway

AMP-activated protein kinase (AMPK) signaling pathway coordinates cell growth, autophagy, & metabolism (Pathway Figure Optical Character Recognition, )

Genes (16):
- GBF1 (golgi brefeldin A resistant guanine nucleotide exchange factor 1)
- CRTC2 (CREB regulated transcription coactivator 2)
- FOXO3 (forkhead box O3)
- IRS1 (insulin receptor substrate 1)
- HDAC5 (histone deacetylase 5)
- TBC1D1 (TBC1 domain family member 1)
- GYS1 (glycogen synthase 1)
- PLD1 (phospholipase D1)
- ULK1 (unc-51 like autophagy activating kinase 1)
- KLC2 (kinesin light chain 2)
- PFKFB3 (6-phosphofructo-2-kinase/fructose-2,6-biphosphatase 3)
- TSC2 (TSC complex subunit 2)
- CAMKK2 (calcium/calmodulin dependent protein kinase kinase 2)
- HDAC4 (histone deacetylase 4)
- HDAC7 (histone deacetylase 7)
- CRY1 (cryptochrome circadian regulator 1)

Study: PMC3249400
Link: https://pfocr.wikipathways.org/figures/PMC3249400__F1.html
